Disease: liver cirrhosis
Species: Saccharomyces cerevisiae S288C
Database: Alliance of Genome Resources disease annotations
Description: Liver disease in which the normal microcirculation, the gross vascular anatomy, and the hepatic architecture have been variably destroyed and altered with fibrous septa surrounding regenerated or regenerating parenchymal nodules.
Identifier: DOID:5082
Synonyms: cirrhosis; cirrhosis of liver; hepatic cirrhoses; Hepatic Cirrhosis; Hepatic Fibrosis; liver cirrhoses
Parent terms: is a liver disease; is a Fibrosis
Child terms with annotated genes: Alpers-Huttenlocher syndrome (2); hypermanganesemia with dystonia 1 (2); primary biliary cholangitis (16); alcoholic liver cirrhosis (9)
Evidence codes: IEA electronic annotation; IMP mutant phenotype; ISS sequence or structural similarity

Associated genes (50):
- ACT1 (actin): marker via orthology, IEA based on Acta2 (Rno)
- ALT1 (alanine transaminase ALT1): marker via orthology, IEA based on Gpt (Rno); IEA based on GPT (Hsa)
- ALT2 (alanine transaminase ALT2): marker via orthology, IEA based on Gpt (Rno); IEA based on GPT (Hsa)
- ARG1 (argininosuccinate synthase): marker via orthology, IEA based on Ass1 (Rno)
- ARG3 (ornithine carbamoyltransferase): marker via orthology, IEA based on Otc (Rno)
- ATG8 (ubiquitin-like protein ATG8): marker via orthology, IEA based on MAP1LC3A (Hsa)
- BI2 (cytochrome b mRNA maturase bI2): marker via orthology, IEA based on Mt-cyb (Rno)
- BI3 (cytochrome b mRNA maturase bI3): marker via orthology, IEA based on Mt-cyb (Rno)
- BI4 (intron-encoded RNA maturase bI4): marker via orthology, IEA based on Mt-cyb (Rno)
- BUD16 (putative pyridoxal kinase BUD16): marker via orthology, IEA based on Pdxk (Rno)
- CAK1 (cyclin-dependent protein kinase-activating kinase CAK1): marker via orthology, IEA based on Cdk4 (Rno)
- CAR1 (arginase): marker via orthology, IEA based on Arg1 (Rno), Arg2 (Rno)
- CDC28 (cyclin-dependent serine/threonine-protein kinase CDC28): marker via orthology, IEA based on Cdk2 (Rno)
- COB (cytochrome b): marker via orthology, IEA based on Mt-cyb (Rno)
- CPA2 (carbamoyl-phosphate synthase (glutamine-hydrolyzing) CPA2): marker via orthology, IEA based on Cps1 (Rno)
- ECM38 (gamma-glutamyltransferase): marker via orthology, IEA based on GGT1 (Hsa)
- EST2 (telomerase reverse transcriptase): marker via orthology, IEA based on Tert (Rno)
- EUG1 (protein disulfide isomerase EUG1): marker via orthology, IEA based on Pdia3 (Rno); IEA based on PDIA3 (Hsa)
- FOL2 (GTP cyclohydrolase I): marker via orthology, IEA based on Gch1 (Rno)
- FUS3 (mitogen-activated serine/threonine-protein kinase FUS3): marker via orthology, IEA based on Mapk1 (Rno), Mapk3 (Rno)
- FZO1 (mitofusin): marker via orthology, IEA based on Mfn2 (Rno)
- GLN1 (glutamate--ammonia ligase): marker via orthology, IEA based on GLUL (Hsa)
- GSH1 (glutamate--cysteine ligase): implicated via orthology, IEA based on Gclc (Rno)
- GTT2 (glutathione transferase GTT2): implicated via orthology, IEA based on GSTT1 (Hsa)
- HEM2 (porphobilinogen synthase HEM2): marker via orthology, IEA based on ALAD (Hsa), Alad (Rno)
- HMF1 (putative isoleucine biosynthesis protein HMF1): implicated via orthology, IEA based on Rida (Rno)
- HMX1 (Hmx1p): implicated via orthology, IEA based on Hmox1 (Rno)
- KSS1 (mitogen-activated serine/threonine-protein kinase KSS1): marker via orthology, IEA based on Mapk1 (Rno), Mapk3 (Rno)
- MET12 (methylenetetrahydrofolate reductase (NAD(P)H) MET12): implicated via orthology, IEA based on MTHFR (Hsa)
- MET13 (methylenetetrahydrofolate reductase (NAD(P)H) MET13): implicated via orthology, IEA based on MTHFR (Hsa)
- MIF2 (Mif2p): implicated via orthology, IEA based on CENPC (Hsa)
- MMF1 (isoleucine biosynthesis protein MMF1): implicated via orthology, IEA based on Rida (Rno)
- NPP1 (nucleotide diphosphatase/phosphodiesterase NPP1): marker via orthology, IEA based on Enpp2 (Rno)
- NPP2 (nucleotide diphosphatase/phosphodiesterase NPP2): marker via orthology, IEA based on Enpp2 (Rno)
- OGG1 (8-oxoguanine glycosylase OGG1): marker via orthology, IEA based on Ogg1 (Rno)
- PDI1 (protein disulfide isomerase PDI1): marker via orthology, IEA based on PDIA3 (Hsa); IEA based on Pdia3 (Rno)
- PLB1 (lysophospholipase): marker via orthology, IEA based on Pla2g4a (Rno)
- PLB2 (lysophospholipase): marker via orthology, IEA based on Pla2g4a (Rno)
- PLB3 (lysophospholipase): marker via orthology, IEA based on Pla2g4a (Rno)
- RAD50 (MRX complex DNA-binding subunit): implicated via orthology, IEA based on Rad50 (Rno)
- RHO1 (Rho family GTPase RHO1): marker via orthology, IEA based on Rhoa (Rno)
- SOD2 (superoxide dismutase SOD2): implicated via orthology, IEA based on SOD2 (Hsa)
- SPE1 (ornithine decarboxylase SPE1): implicated via orthology, IEA based on AZIN1 (Hsa)
- SPO1 (putative carboxylic ester hydrolase): marker via orthology, IEA based on Pla2g4a (Rno)
- SST2 (GTPase-activating protein SST2): marker via orthology, IEA based on Rgs2 (Rno)
- STE6 (ATP-binding cassette a-factor transporter STE6): implicated via orthology, IEA based on ABCB11 (Hsa), ABCB4 (Hsa); IEA based on ABCB4 (Hsa)
- TOR1 (phosphatidylinositol kinase-related protein kinase TOR1): marker via orthology, IEA based on Mtor (Rno)
- TOR2 (phosphatidylinositol kinase-related protein kinase TOR2): marker via orthology, IEA based on Mtor (Rno)
- UTP4 (small subunit rRNA maturation protein UTP4): implicated, IMP PMID:20385600; ISS based on UTP4 (Hsa) PMID:20385600
- VPS30 (beclin 1): marker via orthology, IEA based on BECN1 (Hsa)

Further genes annotated to more specific terms (18):
- YPK3 (putative protein kinase YPK3)
- PEP4 (proteinase A)
- ALD2 (aldehyde dehydrogenase (NAD(+)) ALD2)
- ALD4 (aldehyde dehydrogenase (NADP(+)) ALD4)
- ALD5 (aldehyde dehydrogenase (NAD(P)(+)) ALD5)
- BCK1 (mitogen-activated protein kinase kinase kinase BCK1)
- PHO8 (alkaline phosphatase PHO8)
- ALD3 (aldehyde dehydrogenase (NAD(+)) ALD3)
- ALD6 (aldehyde dehydrogenase (NADP(+)) ALD6)
- AQY1 (Aqy1p)
- ZRC1 (Zn(2+) transporter ZRC1)
- MIP1 (DNA-directed DNA polymerase gamma MIP1)
- PDC2 (Pdc2p)
- ERG24 (delta(14)-sterol reductase)
- YCF1 (ATP-binding cassette glutathione S-conjugate transporter YCF1)
- COT1 (metal cation transporter COT1)
- NSP1 (FG-nucleoporin NSP1)
- BPT1 (ATP-binding cassette bilirubin transporter BPT1)
